Structure: adult fruitless aDT-h neuron
Species: Drosophila melanogaster
Database: Alliance of Genome Resources curated wild-type expression
Description: Adult fruitless neuron that develops from neuroblast BAmas2 (FLAa3) (Yu et al., 2013). It has its soma in the anterior dorsal part of the subesophageal zone (Sterne et al., 2021). It is a projection neuron that has dendritic arborizations in the prow and flange and axonal terminals in the superior medial protocerebrum, extending laterally in both hemispheres (Yu et al., 2010; Sterne et al., 2021). There are approximately 50 of these cells per hemisphere (Cachero et al., 2010).
Identifier: FBbt:00110429
Synonyms: adult fruitless aDT6 neuron; fru-aDT-h; mcALa neuron
Parent terms: is a subesophageal zone neuron; is a projection neuron; is a fruitless expressing neuron; is a adult FLAa3 lineage neuron; is a adult subesophageal zone output neuron; part of adult brain

Genes expressed here (2):
- fru (fruitless): (adult stage, in situ reporter) PMID:24440391; (adult stage, in situ reporter) PMID:20832311; 2 more
- Gp150 (Gp150): (adult stage, in situ reporter) PMID:23810192
